adaptive immune response
Macaca mulatta, Gene Ontology annotations

An immune response mediated by cells expressing specific receptors for antigens produced through a somatic diversification process, and allowing for an enhanced secondary response to subsequent exposures to the same antigen (immunological memory).

Identifier: GO:0002250
Synonyms: acquired immune response; immune memory response
Parent terms: is a immune response
Child terms with annotated genes: adaptive immune response based on somatic recombination of immune receptors built from immunoglobulin superfamily domains (124); adaptive immune memory response (1); primary adaptive immune response (1)
Aspect: biological process
Evidence codes: IBA biological aspect of ancestor; IEA electronic annotation

Genes annotated directly (3):
- BCL10 (BCL10 immune signaling adaptor): involved in, IBA; IEA
- CTSH (cathepsin H): involved in, IBA; IEA
- TNFRSF21 (TNF receptor superfamily member 21): involved in, IBA; IEA

Genes annotated directly: involved in, IEA (15):
A0A5F8ADS5, CD7, CTSL, CTSS, CX3CR1, GPR183, JCHAIN, MAMU-E, NXPE3, RAP1GAP, RAP1GAP2, RAPGEF4, RIPK2, RTKN2, TNFRSF11A

Genes annotated directly: involved in, IBA (31):
- A0A1D5QNM8
- A0A1D5R254
- A0A1D5R8A9
- A0A5F7ZM11
- A0A5F8AFS7
- A0A5F8AL33
- A0A5F8AUP9
- BMX (BMX non-receptor tyrosine kinase)
- BTK (Bruton tyrosine kinase)
- F7CDH6
- F7GTL5
- IFNA10 (interferon, alpha 10)
- IFNA13 (interferon, alpha 13)
- IFNB1 (interferon beta 1)
- IFNG (interferon gamma)
- IFNK (interferon kappa)
- IL18R1 (interleukin 18 receptor 1)
- ITK (IL2 inducible T cell kinase)
- LOC106995851 (interferon alpha-6)
- LOC694631 (interferon alpha-1/13)
- LOC709755 (interferon alpha-8)
- LOC710149
- LOC710487 (interferon alpha-14)
- LOC710568 (interferon alpha-4-like)
- LOC710751 (interferon alpha-4-like)
- LOC711329 (interferon omega-1)
- PDGFRA (platelet derived growth factor receptor alpha)
- RAG1 (recombination activating 1)
- SYK (spleen associated tyrosine kinase)
- TEC (tec protein tyrosine kinase)
- TRAV8-3

Further genes annotated to more specific terms (121):
A0A0B4J1D2, A0A1D5Q4P2, A0A1D5Q4U0, A0A1D5Q6P8, A0A1D5QG59, A0A1D5QWN5, A0A5F7Z831, A0A5F7ZBK1, A0A5F7ZCW9, A0A5F7ZFP0, A0A5F7ZGG3, A0A5F7ZIK9, A0A5F7ZK07, A0A5F7ZKJ6, A0A5F7ZLX2, A0A5F7ZNN1, A0A5F7ZPD6, A0A5F7ZPE0, A0A5F7ZSD1, A0A5F7ZT89, A0A5F7ZUR1, A0A5F7ZVF3, A0A5F7ZWI2, A0A5F7ZX70, A0A5F7ZYH7,
A0A5F8A442, A0A5F8A587, A0A5F8A5J1, A0A5F8A5V0, A0A5F8A8G1, A0A5F8AB97, A0A5F8ABZ4, A0A5F8AD47, A0A5F8AD54, A0A5F8AF16, A0A5F8AGS5, A0A5F8AH97, A0A5F8AHQ4, A0A5F8AK35, A0A5F8AKA0, A0A5F8AL51, A0A5F8APD5, A0A5F8ATP7, ADAM17, AIRE, BACH2, BATF, BTN3A3, C1QB, C1QC,
C1S, C4BPA, C5, CARD9, CD19, CD40, CD40LG, CD46, CD70, CD81, CD8A, CR1, CR1L, CR2, CSF2RB, CTSC, drb1, EMP2, ENTPD7, EXOSC3, F6QQP0, F7GMK4, F7HL06, FCER1A, FCER1G,
FCER2, FCGR1A, FCGR2A, FCGR3, FCRLB, H9H2S9, H9H2V9, H9H4Y2, H9H523, H9H5G1, IGLL1, IL10, IL18, IL18BP, IL2RB, IL6, IL9R, IRF4, JAG1, KLHL6, LOC106999628, MSH2, MTOR, MYO1G, NBN,
NOTCH1, PCYT1A, PHB1, PRF1, RORA, SANBR, SEMA4A, SLAMF6, SNAP23, SPN, STAT3, STAT4, STX11, STXBP2, TBX21, TGFB1, TMEM98, TRAF3IP2, VAMP8, ZBTB46, ZP3
